Gene list: O2/CO2 exchange in erythrocytes
Species: Homo sapiens
Database: Harmonizome dataset Reactome Pathways 2024
Link: https://reactome.org/PathwayBrowser/#/R-HSA-1480926
Set type: pathway
Association: protein-pathway associations from curated pathways
Measurement: association by literature curation

Genes (12):
CYB5R5, CA1, CA4, HBA1, CA2, CYB5R4, HBB, RHAG, CYB5R1, SLC4A1, AQP1, CYB5R2
